# limb morphogenesis (GO:0035108)

Organism: Danio rerio
Source: FishEnrichr library GO Biological Process GeneRIF Predicted zscore
Set type: genes predicted for the term from their co-expression with genes already linked to it

Genes (81):
- adgrg6 (adhesion G protein-coupled receptor G6)
- ajuba (ajuba LIM protein)
- akap12b (A-kinase anchoring protein 12b)
- amotl2a (angiomotin like 2a)
- and2 (actinodin2)
- arf1 (ARF GTPase 1)
- bmp2b (bone morphogenetic protein 2b)
- boc (BOC cell adhesion associated, oncogene regulated)
- cdh1 (cadherin 1, type 1, E-cadherin (epithelial))
- cdk2 (cyclin dependent kinase 2)
- cdt1 (chromatin licensing and DNA replication factor 1)
- cfl1l (cofilin 1 (non-muscle), like)
- col18a1a (collagen type XVIII alpha 1 chain a)
- col1a1a (collagen, type I, alpha 1a)
- col1a1b (collagen, type I, alpha 1b)
- crabp2a (cellular retinoic acid binding protein 2, a)
- creb3l2 (cAMP responsive element binding protein 3 like 2)
- ctcf (CCCTC-binding factor (zinc finger protein))
- ctnna1 (catenin alpha 1)
- cyp26a1 (cytochrome P450 family 26 subfamily A member 1)
- ddx39ab (DExD-box helicase 39Ab)
- dld (deltaD)
- dlx3b (distal-less homeobox 3b)
- dtl (denticleless E3 ubiquitin protein ligase adapter)
- dvl2 (dishevelled segment polarity protein 2)
- elavl1a (ELAV like RNA binding protein 1a)
- epcam (epithelial cell adhesion molecule)
- etv4 (ETS variant transcription factor 4)
- fbl (fibrillarin rRNA 2'-O-methyltransferase)
- fgfr1a (fibroblast growth factor receptor 1a)
- frem2a (FRAS1 related extracellular matrix 2a)
- fzd7a (frizzled class receptor 7a)
- gpc4 (glypican 4)
- gsc (goosecoid)
- gspt1l (G1 to S phase transition 1, like)
- hmcn2 (hemicentin 2)
- id1 (inhibitor of DNA binding 1, HLH protein)
- ism1 (isthmin 1)
- itga8 (integrin subunit alpha 8)
- metap2b (methionyl aminopeptidase 2b)
- mmp11a (matrix metallopeptidase 11a)
- mmp14a (matrix metallopeptidase 14a (membrane-inserted))
- mmp14b (matrix metallopeptidase 14b (membrane-inserted))
- mmp2 (matrix metallopeptidase 2)
- ncaph (non-SMC condensin I complex, subunit H)
- net1 (neuroepithelial cell transforming 1)
- nog1 (noggin 1)
- nucleolin (nucleolin multifunctional protein)
- nusap1 (nucleolar and spindle associated protein 1)
- pard6gb (par-6 family cell polarity regulator gamma b)
- pcna (proliferating cell nuclear antigen)
- plod1a (procollagen-lysine, 2-oxoglutarate 5-dioxygenase 1a)
- prdm5 (PR domain containing 5)
- rac1a (Rac family small GTPase 1a)
- racgap1 (Rac GTPase activating protein 1)
- ror2 (receptor tyrosine kinase-like orphan receptor 2)
- ruvbl2 (RuvB-like AAA ATPase 2)
- ryk (receptor like tyrosine kinase)
- sae1 (SUMO1 activating enzyme subunit 1)
- sall4 (spalt-like transcription factor 4)
- selenoh (selenoprotein H)
- septin9a (septin 9a)
- sfrp1a (secreted frizzled-related protein 1a)
- slc16a1b (solute carrier family 16 member 1b)
- smarca4a (SWI/SNF related BAF chromatin remodeling complex subunit ATPase 4a)
- smo (smoothened, frizzled class receptor)
- snai1a (snail family zinc finger 1a)
- snu13b (SNU13 homolog, small nuclear ribonucleoprotein b (U4/U6.U5))
- sox11b (SRY-box transcription factor 11b)
- sp9 (sp9 transcription factor)
- sparc (secreted protein, acidic, cysteine-rich (osteonectin))
- ssrp1a (structure specific recognition protein 1a)
- tdgf1 (teratocarcinoma-derived growth factor 1)
- thbs4b (thrombospondin 4b)
- ttk (ttk protein kinase)
- vangl2 (VANGL planar cell polarity protein 2)
- wee1 (WEE1 G2 checkpoint kinase)
- wls (Wnt ligand secretion mediator)
- wnt5b (wingless-type MMTV integration site family, member 5b)
- yap1 (Yes1 associated transcriptional regulator)
- ybx1 (Y box binding protein 1)
